# resistance to chemicals: increased (azole)

Organism: Candida albicans SC5314
Source: Candida Genome Database phenotype annotations

Genes whose perturbation gives this phenotype (8):
- TAC1 (Tac1p): gain of function, unknown ploidy, classical genetics PMID:36700687
- UPC2 (Upc2p): gain of function, heterozygous diploid, classical genetics PMID:39059553; gain of function, homozygous diploid, classical genetics PMID:39059553
- ERG11 (sterol 14-demethylase): gain of function, unknown ploidy, classical genetics PMID:36700687
- GPI2 (phosphatidylinositol N-acetylglucosaminyltransferase): null, heterozygous diploid, classical genetics PMID:24356967
- ERG251 (Erg251p): null, heterozygous diploid, classical genetics, shows tolerance to FLC PMID:39078851
- TRA1 (histone acetyltransferase): reduction of function, homozygous diploid, classical genetics PMID:37889998
- ISW2 (DNA translocase): null, homozygous diploid, classical genetics, increased tolerance, not resistance, in both rich and minimal media PMID:42321418
- FUR1 (uracil phosphoribosyltransferase): gain of function, unknown ploidy, classical genetics PMID:36700687

Parent terms: is a resistance to chemicals: increased
